GO term: transmission of nerve impulse
Species: Drosophila melanogaster
Database: Gene Ontology annotations
Description: The neurological system process in which a signal is transmitted through the nervous system by a combination of action potential propagation and synaptic transmission.
Identifier: GO:0019226
Synonyms: conduction of nerve impulse; signal transmission along a neuron
Parent terms: is a nervous system process; part of cell communication
Aspect: biological process
Evidence codes: IEA electronic annotation; IMP mutant phenotype

Genes annotated directly (2):
- ine (inebriated): involved in, IMP PMID:11861562; IMP PMID:11880499; IEA
- axo (axotactin): involved in, IMP PMID:10037607
